Organism: Homo sapiens
Source: ChEA3 tissue library, urinary
Content: genes co-expressed with the factor in samples of this tissue

Co-expressed genes (300):
RXRB RING1 ZC3H7B SDF4 USP20 FKBP8 EVI5L DGCR2 ZNF513 TAF6L NR2F6 RUSF1 ACTR1B ZNF358 MTCH1 ABHD17A PIP5K1C MAF1 IRF2BP1 FOXO4 ZNF784 ZNF837 BTBD2 ZER1 ABCD1
NR1H2 OTUD5 USF2 UBXN6 MED16 KAT5 LSM14B FAM234A MPND C8orf82 PCIF1 PLD3 NFKBIL1 BAG6 KLHL22 LEMD2 CAMSAP3 TMEM94 MXD4 TBC1D9B XAB2 TMEM129 RNF31 INPPL1 ZNF865
ZNF787 ZNF579 SHARPIN EEFSEC SLC38A10 ARF5 KIAA2013 PEX14 CASKIN2 GNA11 PEX10 FBXW4 MARK4 MED25 MOB2 CCDC106 LDB1 RFNG PEX5 MLLT1 CENPB RAB40C PIK3R2 FZR1 SLC2A4RG
ALG12 PSKH1 FIZ1 CADM4 CSNK1G2 ATXN7L3 AC018755.16 REPIN1 WBP1 ATG4D GPR137 PEX6 CUL7 CDIPT TP53I13 TMEM259 FBXW5 CDK9 ZNF775 LMF2 RAB11B HACL2 WDTC1 CACTIN AGPAT1
TCEA2 ROGDI GTPBP6 ENKD1 MEPCE STK11 SLC25A6 PTDSS2 ZFAND3 CTBP1 FOXP4 PTPA NPEPL1 CCDC61 APBB1 TAB1 CPTP TRAPPC14 REXO1 SPSB3 HDAC11 SPHK2 SELENOO SPATA2L OBSL1
PAOX TPRN ARAF INO80B MEX3D CLPTM1 VPS37C ABTB1 STX5 LZTS2 GNB2 VPS16 ZDHHC8 PIP4P1 PIAS4 DNAL4 CALM3 INTS15 PTGES2 CTDSP1 HDAC5 SLC35B2 POLRMT PRX SCYL1
GPR108 TUSC1 PPP1R26 BSG TBKBP1 NAGLU GNL1 FAAP100 DVL1 BRPF3 TRIR ABHD8 CLSTN1 SLC33A2 GET4 AIP ANAPC2 CUEDC1 PRKCSH MLF2 YIPF3 PCED1A SART1 SIRT6 NOXA1
PRKAR1B MOGS MEGF8 PIGQ IL17RC PRKACA GLIS2 CLSTN3 MOSPD3 MIGA2 STARD3 TTYH3 TLE5 PLEKHM2 BORCS8-MEF2B AKT1 TSNARE1 MAP3K11 PRDX2 RNF208 GPS1 RAB5C ZNF524 VPS37D NUCB1
TPGS1 NRTN CNPY3 SLC25A1 KLC4 LRPAP1 KLHDC3 SNTA1 MGAT3 ZNF580 CIC ERF GAA GRINA ARL8A TSC22D4 VPS51 PICK1 KLC2 TLNRD1 STRN4 GIT1 TESK1 WRNIP1 ARHGAP39
SDR39U1 PALM RP5-1187M17.10 PHETA1 MAPK7 VEGFB NELFB TMEM115 YIPF2 UPF1 POLDIP3 BRAT1 PPP1R16A EML3 PBXIP1 VWA1 ZDHHC1 OGFR PTMS DCAF11 IPO13 CRELD1 MAP2K2 NAXD GPAA1
ANKRD24 ZNF362 SLC39A13 SPPL2B APH1A RALY FRAT1 C16orf86 NEURL2 EGLN2 CRTC1 LRRC73 MAFK ZNF76 RABGGTA SLC22A17 ZGPAT BCKDHA PPP2R5B PCYT2 U2AF2 PGAP6 DOHH INTS1 SLC35A4
SLC39A7 COQ8B USP19 ANTKMT LZTR1 SLC25A23 PRXL2B TEKTIP1 CCDC22 MAP2K7 GLYR1 NECTIN2 FBRS FUZ POLR2E FLOT1 CTSF CHLSN CORO1B RASSF7 NAPA ENDOG ERI3 THAP4 DAB2IP

Transcription factor: ZBTB22 (zinc finger and BTB domain containing 22)
